Organism: Homo sapiens
Source: miEAA, miRBase Seed family mature

microRNAs (1):
hsa-miR-4776-5p

microRNA set: UGGACCA
